NFE2L1
Homo sapiens, Harmonizome dataset Pathway Commons Protein-Protein Interactions

nuclear factor, erythroid 2-like 1. This gene encodes a protein that is involved in globin gene expression in erythrocytes. Confusion has occurred in bibliographic databases due to the shared symbol of NRF1 for this gene, NFE2L1, and for "nuclear respiratory factor 1" which has an official symbol of NRF1. [provided by RefSeq, Jul 2008] (NCBI Entrez Gene Database, 4779)

Link: http://www.ncbi.nlm.nih.gov/gene/4779
Set type: interacting protein
Association: protein-protein associations from low-throughput or high-throughput protein-protein interaction data
Measurement: association by data aggregation

Genes (23):
- HCFC1 (host cell factor C1)
- MAFB (MAF bZIP transcription factor B)
- MAFG (MAF bZIP transcription factor G)
- CAPN1 (calpain 1)
- PSMB6 (proteasome 20S subunit beta 6)
- CD6 (CD6 molecule)
- CREB5 (cAMP responsive element binding protein 5)
- GSK3B (glycogen synthase kinase 3 beta)
- UBC (ubiquitin C)
- JUND (JunD proto-oncogene, AP-1 transcription factor subunit)
- JUNB (JunB proto-oncogene, AP-1 transcription factor subunit)
- JUN (Jun proto-oncogene, AP-1 transcription factor subunit)
- FBXW7 (F-box and WD repeat domain containing 7)
- MAFF (MAF bZIP transcription factor F)
- CREBZF (CREB/ATF bZIP transcription factor)
- ATF4 (activating transcription factor 4)
- MAFK (MAF bZIP transcription factor K)
- NFE2L3 (NFE2 like bZIP transcription factor 3)
- KEAP1 (kelch like ECH associated protein 1)
- BACH2 (BACH transcriptional regulator 2)
- HNF4A (hepatocyte nuclear factor 4 alpha)
- SUMO2 (small ubiquitin like modifier 2)
- TULP3 (TUB like protein 3)
